# positive regulation of release of cytochrome c from mitochondria

Organism: Homo sapiens
Source: Gene Ontology annotations
Aspect: biological process
Evidence codes: IBA biological aspect of ancestor; IDA direct assay; IEA electronic annotation; IGI genetic interaction; IMP mutant phenotype; ISS sequence or structural similarity; NAS non-traceable author statement

Any process that increases the rate, frequency or extent of release of cytochrome c from mitochondria, the process in which cytochrome c is enabled to move from the mitochondrial intermembrane space into the cytosol, which is an early step in apoptosis and leads to caspase activation.

Genes annotated directly (23):
- BAD (BCL2 associated agonist of cell death): involved in, IMP (has participant PMAIP1) PMID:17289999
- BAK1 (BCL2 antagonist/killer 1): involved in, NAS PMID:32929280; IEA
- BAX (BCL2 associated X, apoptosis regulator): involved in, IDA PMID:14963330; IMP PMID:21262771
- BBC3 (BCL2 binding component 3): involved in, IGI with UniProtKB:P70444 PMID:21041309; IEA; IBA
- BCL2L11 (BCL2 like 11): involved in, IMP PMID:17289999; IGI with UniProtKB:P70444 PMID:21041309
- BID (BH3 interacting domain death agonist): involved in, IMP (has input BAK1; has input BAX) PMID:17289999; IGI with UniProtKB:P70444 PMID:21041309; IMP PMID:21262771; IDA (part of hepatocyte apoptotic process) PMID:32029622; 4 more
- BIK (BCL2 interacting killer): involved in, IDA PMID:21041309
- BMF (Bcl2 modifying factor): involved in, ISS
- BNIP3 (BCL2 interacting protein 3): involved in, IDA PMID:20436456
- CASP1 (caspase 1): involved in, NAS PMID:26599267
- FAM162A (family with sequence similarity 162 member A): involved in, IDA PMID:15082785; IBA; IEA
- GPER1 (G protein-coupled estrogen receptor 1): involved in, ISS
- GZMK (granzyme K): involved in, IDA PMID:17308307
- HRK (harakiri, BCL2 interacting protein): involved in, IDA PMID:21041309; IBA
- MLLT11 (MLLT11 transcription factor 7 cofactor): involved in, IDA PMID:18852119; IBA
- MMP9 (matrix metallopeptidase 9): involved in, IMP PMID:22984561
- MOAP1 (modulator of apoptosis 1): involved in, IMP (has input BAX) PMID:16199525
- PINK1 (PTEN induced kinase 1): involved in, IMP PMID:19880420
- PLAUR (plasminogen activator, urokinase receptor): involved in, IMP PMID:22984561
- PMAIP1 (phorbol-12-myristate-13-acetate-induced protein 1): involved in, IDA PMID:14500711; IDA PMID:14699081; IDA PMID:15705586; IMP (part of response to dsRNA) PMID:15705586; 1 more
- PYCARD (PYD and CARD domain containing): involved in, IDA PMID:14730312
- TNFSF10 (TNF superfamily member 10): involved in, IDA PMID:22266862
- TP53 (tumor protein p53): involved in, IDA PMID:14963330

Complexes and other annotated entities (2):
- BAK1 oligomer: involved in, NAS PMID:32929280
- Caspase-1 complex: involved in, NAS PMID:26599267

Identifier: GO:0090200
Parent terms: is a positive regulation of organelle organization; is a regulation of release of cytochrome c from mitochondria
Regulates: positively regulates release of cytochrome c from mitochondria
